# MP:0004001 decreased hepatocyte proliferation

Organism: Mus musculus
Source: Enrichr library MGI Mammalian Phenotype 2017
Set type: genes associated with a phenotype

Genes (20):
- Sptbn1 (spectrin beta, non-erythrocytic 1)
- Nr1i2 (nuclear receptor subfamily 1, group I, member 2)
- Slc39a14 (solute carrier family 39 (zinc transporter), member 14)
- Ercc1 (excision repair cross-complementing rodent repair deficiency, complementation group 1)
- Xbp1 (X-box binding protein 1)
- Cebpa (CCAAT/enhancer binding protein alpha)
- Cdk2 (cyclin dependent kinase 2)
- C3 (complement component 3)
- Cav1 (caveolin 1, caveolae protein)
- Il6ra (interleukin 6 receptor, alpha)
- Nfe2l2 (nuclear factor, erythroid derived 2, like 2)
- Jun (Jun proto-oncogene, AP-1 transcription factor subunit)
- Adamts7 (ADAM metallopeptidase with thrombospondin type 1 motif 7)
- Prox1 (prospero homeobox 1)
- Fah (fumarylacetoacetate hydrolase)
- Mgat3 (mannoside acetylglucosaminyltransferase 3)
- Sel1l (sel-1 suppressor of lin-12-like (C. elegans))
- Ccndbp1 (cyclin D-type binding-protein 1)
- Slc20a1 (solute carrier family 20, member 1)
- REG1A
